Organism: Rattus norvegicus
Source: Gene Ontology annotations
Aspect: molecular function
Evidence codes: IEA electronic annotation; ISO sequence orthology; ISS sequence or structural similarity

Genes annotated directly (1):
- Trmt11 (tRNA methyltransferase 11): enables, IEA; ISS; ISO

GO term: tRNA (guanine(10)-N2)-methyltransferase activity
Catalysis of the reaction: guanosine(10) in tRNA + S-adenosyl-L-methionine = H+ + N(2)-methylguanosine(10) in tRNA + S-adenosyl-L-homocysteine.
Identifier: GO:0160102
Synonyms: tRNA (guanine(10)-N(2))-methyltransferase activity; tRNA (guanosine(10)-N(2))-methyltransferase activity
Parent terms: is a N-methyltransferase activity; is a tRNA (guanine) methyltransferase activity
